GO term: FAD-dependent H3K4me/H3K4me3 demethylase activity
Species: Bos taurus
Database: Gene Ontology annotations
Description: Catalysis of the removal of a methyl group from a di- or a monomethyl-lysine residue at position 4 of the histone H3 protein. This is a flavin adenine dinucleotide (FAD)-dependent amine oxidation reaction.
Identifier: GO:0140682
Synonyms: histone H3-di/monomethyl-lysine-4 FAD-dependent demethylase activity
Parent terms: is a oxidoreductase activity, acting on paired donors, with incorporation or reduction of molecular oxygen; is a histone H3K4 demethylase activity
Aspect: molecular function
Evidence codes: IBA biological aspect of ancestor; IEA electronic annotation

Genes annotated directly (2):
- KDM1A (lysine demethylase 1A): enables, IEA; IBA
- KDM1B (lysine demethylase 1B): enables, IEA
